Gene set: regulation of histone deacetylation
Species: Homo sapiens
Database: Harmonizome dataset GO Biological Process Annotations 2015
Description: Any process that modulates the frequency, rate or extent of the removal of acetyl groups from histones. (Gene Ontology, GO_0031063)
Link: http://amigo.geneontology.org/amigo/term/GO:0031063
Set type: biological process

Genes (22):
BCL6 CAMK2D CTBP1 FOXP3 JDP2 KDM5A LPIN1 MAPK8 NCOR1 NIPBL PRKD1 PRKD2 SKI SREBF1 TADA3 TGFB1 TP53 TRPS1 UCN USP17L2 VEGFA ZNHIT1
